Set: gas homeostasis
Species: Homo sapiens
Database: Harmonizome dataset GO Biological Process Annotations
Description: A homeostatic process involved in the maintenance of an internal steady state of a gas within an organism or cell. (Gene Ontology, GO_0033483)
Link: http://amigo.geneontology.org/amigo/term/GO:0033483
Set type: biological process
Association: gene-biological process associations from curated gene annotations
Measurement: association by literature curation

Genes (7):
ALAS2 CAV1 CIAO3 EGLN1 HIF1A SOD2 WNT7B
